tropomyosin binding
Xenopus laevis, Gene Ontology annotations

Binding to tropomyosin, a protein associated with actin filaments both in cytoplasm and, in association with troponin, in the thin filament of striated muscle.

Identifier: GO:0005523
Parent terms: is a cytoskeletal protein binding
Aspect: molecular function
Evidence codes: IEA electronic annotation

Genes annotated directly: enables, IEA (11):
- tmod1.L (tropomodulin 1 L homeolog)
- lmod2.L (leiomodin 2 L homeolog)
- lmod3.S (leiomodin 3 S homeolog)
- tmod2.L (tropomodulin 2 L homeolog)
- tmod3.S (tropomodulin 3 S homeolog)
- lmod2.S (leiomodin 2 S homeolog)
- tmod3.L (tropomodulin 3 L homeolog)
- tmod4.L (tropomodulin 4 L homeolog)
- tmod4.S (tropomodulin 4 S homeolog)
- lmod3.L (leiomodin 3 L homeolog)
- lmod1.S (leiomodin 1 S homeolog)
